Organism: Mus musculus (genes given as human orthologs)
Source: Harmonizome dataset MPO Gene-Phenotype Associations
Set type: phenotype
Association: gene-phenotype associations from phenotyping studies of knockout mice
Measurement: association by various assays depending on phenotype

Genes (19):
BCAR1 BIN1 CACNA1S CALR COL13A1 DMPK DST EPG5 GAA ITPA KALRN LDB3 MED30 MTM1 MYL2 NEB PDLIM5 RYR1 SLC8A1

Gene set: abnormal z lines
any structural anomaly in the cross-striation bisecting the I band of striated muscle myofibrils and serving as the anchoring point of actin filaments at either end of the sarcomere (Mammalian Phenotype Ontology, MP_0004091)
Link: http://www.informatics.jax.org/searches/Phat.cgi?id=MP:0004091
